Compound: IBRUTINIB
Species: Homo sapiens
Database: Probes & Drugs

Targets (22):
- ABL1 (ABL proto-oncogene 1, non-receptor tyrosine kinase): biochemical pActivity 7.06
- BLK (BLK proto-oncogene, Src family tyrosine kinase): biochemical pActivity 9.3
- BMX (BMX non-receptor tyrosine kinase): biochemical pActivity 9.1
- BTK (Bruton tyrosine kinase): biochemical pActivity 8.06; cellular pActivity 8.05
- CSK (C-terminal Src kinase): biochemical pActivity 8.66
- EGFR (epidermal growth factor receptor): biochemical pActivity 8.89
- ERBB2 (erb-b2 receptor tyrosine kinase 2): biochemical pActivity 8.03
- ERBB4 (erb-b2 receptor tyrosine kinase 4): biochemical pActivity 10.0
- FER (FER tyrosine kinase): biochemical pActivity 5.09
- FGFR2 (fibroblast growth factor receptor 2): biochemical pActivity 6.55
- FGR (FGR proto-oncogene, Src family tyrosine kinase): biochemical pActivity 8.64
- FYN (FYN proto-oncogene, Src family tyrosine kinase): biochemical pActivity 7.02
- HCK (HCK proto-oncogene, Src family tyrosine kinase): biochemical pActivity 8.43
- ITK (IL2 inducible T cell kinase): biochemical pActivity 7.52
- JAK3 (Janus kinase 3): biochemical pActivity 7.27
- LCK (LCK proto-oncogene, Src family tyrosine kinase): biochemical pActivity 7.86
- LYN (LYN proto-oncogene, Src family tyrosine kinase): biochemical pActivity 7.82
- PTK6 (protein tyrosine kinase 6): biochemical pActivity 8.48
- SRC (SRC proto-oncogene, non-receptor tyrosine kinase): biochemical pActivity 6.58
- TEC (tec protein tyrosine kinase): biochemical pActivity 7.92
- TXK (TXK tyrosine kinase): biochemical pActivity 8.64
- YES1 (YES proto-oncogene 1, Src family tyrosine kinase): biochemical pActivity 8.19
